Organism: Sus scrofa
Source: Gene Ontology annotations
Aspect: biological process
Evidence codes: IBA biological aspect of ancestor; IEA electronic annotation; ISS sequence or structural similarity

Genes annotated directly (3):
- SOX11 (SRY-box transcription factor 11): involved in, ISS; IEA
- ELAPOR2 (endosome-lysosome associated apoptosis and autophagy regulator family member 2): involved in, IBA; IEA
- CRB2 (crumbs cell polarity complex component 2): involved in, ISS (has input UniProtKB:P21275); IEA

Genes annotated directly: involved in, IEA (14):
CCN1 ENG FBXL15 FOXD1 GDF2 GDF5 KDR NOTCH1 NUMA1 SCUBE3 SMAD2 SULF1 UBE2O ZNF423

Genes annotated directly: involved in, IBA (4):
- NGLY1 (N-glycanase 1)
- FKBP8 (FKBP prolyl isomerase 8)
- PPP1R8 (protein phosphatase 1 regulatory subunit 8)
- ARK2C (arkadia (RNF111) C-terminal like ring finger ubiquitin ligase 2C)

GO term: positive regulation of BMP signaling pathway
Any process that activates or increases the frequency, rate or extent of BMP signaling pathway activity.
Identifier: GO:0030513
Synonyms: positive regulation of BMP signalling pathway; positive regulation of bone morphogenetic protein signaling pathway; positive regulation of bone morphogenetic protein signalling pathway; up regulation of BMP signaling pathway; up-regulation of BMP signaling pathway; upregulation of BMP signaling pathway
Parent terms: is a regulation of BMP signaling pathway; is a positive regulation of transmembrane receptor protein serine/threonine kinase signaling pathway
Regulates: positively regulates BMP signaling pathway
